# positive regulation of dendritic spine morphogenesis

Organism: Mus musculus
Source: Gene Ontology annotations
Aspect: biological process
Evidence codes: IBA biological aspect of ancestor; IDA direct assay; IEA electronic annotation; IMP mutant phenotype; ISO sequence orthology; ISS sequence or structural similarity

Any process that increases the rate, frequency, or extent of dendritic spine morphogenesis, the process in which the anatomical structures of a dendritic spine are generated and organized. A dendritic spine is a protrusion from a dendrite and a specialized subcellular compartment involved in synaptic transmission.

Genes annotated directly (16):
- Bhlhb9 (basic helix-loop-helix domain containing, class B9): involved in, IDA (occurs in cerebral cortex; occurs in Ammon's horn) PMID:21199326
- Camk2b (calcium/calmodulin-dependent protein kinase II, beta): involved in, ISS; ISO
- Caprin1 (cell cycle associated protein 1): involved in, IMP PMID:20516077
- Caprin2 (caprin family member 2): involved in, IMP PMID:20516077
- Cux2 (cut-like homeobox 2): involved in, IMP (occurs in cortical layer II; occurs in cortical layer III) PMID:20510857
- Dbn1 (drebrin 1): involved in, IMP PMID:25865831; IBA; ISO; IEA
- Dhx36 (DEAH-box helicase 36): involved in, ISS; ISO; IEA
- Il1rapl1 (interleukin 1 receptor accessory protein-like 1): involved in, IMP (occurs in cerebral cortex neuron) PMID:21940441
- Itpka (inositol 1,4,5-trisphosphate 3-kinase A): acts upstream of or within, ISO
- Kalrn (kalirin, RhoGEF kinase): acts upstream of or within, IMP (occurs in pyramidal neuron) PMID:19625617; IMP (occurs in pyramidal neuron; occurs in frontal cortex) PMID:19625617
- Lrp8 (low density lipoprotein receptor-related protein 8, apolipoprotein e receptor): involved in, IMP PMID:21852430; IMP (occurs in hippocampal neuron) PMID:21852430
- Pafah1b1 (platelet-activating factor acetylhydrolase, isoform 1b, subunit 1): involved in, IMP PMID:23483716
- Ptprd (protein tyrosine phosphatase receptor type D): involved in, IDA (occurs in cerebral cortex neuron) PMID:21940441
- Reln (reelin): involved in, IMP PMID:21664258; IMP (occurs in hippocampal neuron) PMID:21664258; IDA (occurs in hippocampal neuron) PMID:21852430; IMP PMID:21852430
- Xlr3b (X-linked lymphocyte-regulated 3B): involved in, IMP (occurs in cortical layer II; occurs in cortical layer III) PMID:20510857
- Xlr4b (X-linked lymphocyte-regulated 4B): involved in, IMP (occurs in cortical layer II; occurs in cortical layer III) PMID:20510857

Genes annotated directly: involved in, ISO (14):
- Actr2 (actin related protein 2)
- Afdn (afadin, adherens junction formation factor)
- Baiap2 (brain-specific angiogenesis inhibitor 1-associated protein 2)
- Cask (calcium/calmodulin dependent serine protein kinase)
- Cttn (cortactin)
- Dock4 (dedicator of cytokinesis 4)
- Elmo2 (engulfment and cell motility 2)
- Marcks (myristoylated alanine rich protein kinase C substrate)
- Mfn1 (mitofusin 1)
- Mfn2 (mitofusin 2)
- Opa1 (OPA1, mitochondrial dynamin like GTPase)
- Pak3 (p21 (RAC1) activated kinase 3)
- Srcin1 (SRC kinase signaling inhibitor 1)
- Tiam1 (T cell lymphoma invasion and metastasis 1)

Genes annotated directly: involved in, ISO; IEA (7):
Actr3, Dnm1l, Eef2k, Ephb2, Mapre3, Slc30a1, Stau2

Identifier: GO:0061003
Parent terms: is a positive regulation of neuron projection development; is a positive regulation of dendrite morphogenesis; is a positive regulation of dendritic spine development; is a regulation of dendritic spine morphogenesis
Regulates: positively regulates dendritic spine morphogenesis
